IOPANOIC ACID
Homo sapiens, Probes & Drugs

Targets (4):
- CHRM1 (cholinergic receptor muscarinic 1): cellular pActivity 4.84
- ADRA1A (adrenoceptor alpha 1A): cellular pActivity 4.62
- TBXA2R (thromboxane A2 receptor): cellular pActivity 4.84
- PDE4A (phosphodiesterase 4A): biochemical pActivity 4.91
